# negative regulation of vascular endothelial growth factor receptor signaling pathway (GO:0030948)

Organism: Homo sapiens
Source: miEAA, GO Annotations indirect mature

microRNAs (211):
hsa-let-7b-5p, hsa-miR-1-3p, hsa-miR-122-5p, hsa-miR-1227-5p, hsa-miR-1229-5p, hsa-miR-1236-3p, hsa-miR-1236-5p, hsa-miR-124-3p, hsa-miR-125a-3p, hsa-miR-125a-5p, hsa-miR-128-1-5p, hsa-miR-128-2-5p, hsa-miR-1286, hsa-miR-129-5p, hsa-miR-1293, hsa-miR-1303, hsa-miR-130b-3p, hsa-miR-1321, hsa-miR-134-5p, hsa-miR-142-3p, hsa-miR-149-3p, hsa-miR-16-5p, hsa-miR-1827, hsa-miR-183-5p, hsa-miR-18a-3p,
hsa-miR-194-3p, hsa-miR-196b-3p, hsa-miR-197-5p, hsa-miR-1972, hsa-miR-19a-3p, hsa-miR-19b-3p, hsa-miR-210-3p, hsa-miR-218-5p, hsa-miR-2278, hsa-miR-2467-3p, hsa-miR-26b-5p, hsa-miR-296-5p, hsa-miR-30a-3p, hsa-miR-30c-5p, hsa-miR-30d-3p, hsa-miR-30e-3p, hsa-miR-3118, hsa-miR-3125, hsa-miR-3132, hsa-miR-3136-5p, hsa-miR-3144-5p, hsa-miR-3150b-3p, hsa-miR-3154, hsa-miR-3164, hsa-miR-3179,
hsa-miR-3180-5p, hsa-miR-3184-5p, hsa-miR-3191-3p, hsa-miR-3194-3p, hsa-miR-3199, hsa-miR-32-5p, hsa-miR-3202, hsa-miR-326, hsa-miR-330-5p, hsa-miR-335-5p, hsa-miR-338-3p, hsa-miR-3612, hsa-miR-362-3p, hsa-miR-363-5p, hsa-miR-3689d, hsa-miR-375-3p, hsa-miR-3907, hsa-miR-3916, hsa-miR-3929, hsa-miR-3934-5p, hsa-miR-3942-3p, hsa-miR-3973, hsa-miR-423-3p, hsa-miR-423-5p, hsa-miR-4257,
hsa-miR-4270, hsa-miR-4282, hsa-miR-4434, hsa-miR-4439, hsa-miR-4441, hsa-miR-4443, hsa-miR-4457, hsa-miR-4475, hsa-miR-4476, hsa-miR-4478, hsa-miR-4483, hsa-miR-4505, hsa-miR-4510, hsa-miR-4513, hsa-miR-4515, hsa-miR-4516, hsa-miR-4534, hsa-miR-4651, hsa-miR-4652-5p, hsa-miR-4667-5p, hsa-miR-4688, hsa-miR-4690-5p, hsa-miR-4700-5p, hsa-miR-4710, hsa-miR-4717-5p,
hsa-miR-4728-5p, hsa-miR-4731-5p, hsa-miR-4739, hsa-miR-4755-3p, hsa-miR-4756-5p, hsa-miR-4784, hsa-miR-4802-5p, hsa-miR-484, hsa-miR-4999-3p, hsa-miR-5004-5p, hsa-miR-548a-5p, hsa-miR-548ab, hsa-miR-548ad-5p, hsa-miR-548ae-5p, hsa-miR-548ak, hsa-miR-548am-5p, hsa-miR-548ap-5p, hsa-miR-548aq-5p, hsa-miR-548ar-5p, hsa-miR-548as-5p, hsa-miR-548au-3p, hsa-miR-548au-5p, hsa-miR-548ay-5p, hsa-miR-548b-5p, hsa-miR-548bb-5p,
hsa-miR-548c-5p, hsa-miR-548d-5p, hsa-miR-548h-5p, hsa-miR-548i, hsa-miR-548j-5p, hsa-miR-548o-5p, hsa-miR-548w, hsa-miR-548y, hsa-miR-5586-3p, hsa-miR-559, hsa-miR-5691, hsa-miR-5703, hsa-miR-5787, hsa-miR-590-3p, hsa-miR-608, hsa-miR-6085, hsa-miR-6127, hsa-miR-6129, hsa-miR-6130, hsa-miR-6133, hsa-miR-6134, hsa-miR-615-3p, hsa-miR-637, hsa-miR-650, hsa-miR-6512-3p,
hsa-miR-6515-3p, hsa-miR-6720-5p, hsa-miR-6732-5p, hsa-miR-6745, hsa-miR-6746-5p, hsa-miR-6748-5p, hsa-miR-6752-5p, hsa-miR-6754-5p, hsa-miR-6756-5p, hsa-miR-6761-5p, hsa-miR-6762-5p, hsa-miR-6766-5p, hsa-miR-6769a-5p, hsa-miR-6769b-5p, hsa-miR-6770-5p, hsa-miR-6781-5p, hsa-miR-6785-5p, hsa-miR-6799-5p, hsa-miR-6805-3p, hsa-miR-6808-5p, hsa-miR-6810-5p, hsa-miR-6813-5p, hsa-miR-6820-3p, hsa-miR-6842-5p, hsa-miR-6845-5p,
hsa-miR-6847-5p, hsa-miR-6849-3p, hsa-miR-6851-5p, hsa-miR-6854-3p, hsa-miR-6855-3p, hsa-miR-6857-3p, hsa-miR-6859-5p, hsa-miR-6873-5p, hsa-miR-6876-5p, hsa-miR-6878-5p, hsa-miR-6880-5p, hsa-miR-6883-5p, hsa-miR-6893-5p, hsa-miR-7110-5p, hsa-miR-7155-5p, hsa-miR-7160-5p, hsa-miR-7515, hsa-miR-759, hsa-miR-762, hsa-miR-764, hsa-miR-7845-5p, hsa-miR-7847-3p, hsa-miR-7854-3p, hsa-miR-7855-5p, hsa-miR-8052,
hsa-miR-8065, hsa-miR-8080, hsa-miR-8082, hsa-miR-8089, hsa-miR-877-3p, hsa-miR-877-5p, hsa-miR-922, hsa-miR-92a-3p, hsa-miR-92b-3p, hsa-miR-936, hsa-miR-940
